microRNA set: AGGUUCU
Species: Mus musculus
Database: miEAA, miRBase Seed family mature

microRNAs (1):
- mmu-miR-152-5p
